Organism: Homo sapiens
Source: Enrichr library DisGeNET
Set type: genes associated with a disease
Resource: https://www.disgenet.org

Genes (15):
ADCP1 ADSL DCLRE1C TLR4 PAEP PNP JAK3 TLR5 ADK ITPA ADA CD34 TLR2 DPP4 RAG1

Gene list: Adenosine deaminase deficiency
